GO term: response to yeast
Species: Macaca mulatta
Database: Gene Ontology annotations
Description: Any process that results in a change in state or activity of a cell or an organism (in terms of movement, secretion, enzyme production, gene expression, etc.) as a result of a stimulus from a yeast species.
Identifier: GO:0001878
Parent terms: is a response to fungus
Child terms with annotated genes: detection of yeast (1)
Aspect: biological process
Evidence codes: IEA electronic annotation

Genes annotated directly (2):
- CLEC6A (C-type lectin domain containing 6A): involved in, IEA
- PLCG2 (phospholipase C gamma 2): involved in, IEA
